Organism: Bos taurus
Source: Gene Ontology annotations
Aspect: biological process
Evidence codes: IEA electronic annotation; ISS sequence or structural similarity

Genes annotated directly (2):
- BMP4 (bone morphogenetic protein 4): involved in, IEA; ISS
- SCX (scleraxis bHLH transcription factor): involved in, ISS

GO term: deltoid tuberosity development
The process whose specific outcome is the progression of the deltoid tuberosity over time, from its formation to the mature structure. The deltoid tuberosity is the region on the shaft of the humerus to which the deltoid muscle attaches. The deltoid tuberosity develops through endochondral ossification in a two-phase process; an initiating tendon-dependent phase, and a muscle-dependent growth phase.
Identifier: GO:0035993
Parent terms: is a animal gross anatomical part developmental process; part of limb development; part of bone development
